Organism: Arabidopsis thaliana
Source: Gene Ontology annotations
Aspect: biological process
Further genes annotated only to more specific terms: 619
Evidence codes: IBA biological aspect of ancestor; IDA direct assay; IEA electronic annotation; IEP expression pattern; IGI genetic interaction; IMP mutant phenotype; NAS non-traceable author statement; TAS traceable author statement

Genes annotated directly (183):
- PHYB: acts upstream of or within, IMP PMID:36508461 | involved in, IDA PMID:28760995; IDA PMID:35222493
- GATA12: acts upstream of or within, IEP PMID:17208962
- HSP21: involved in, IDA PMID:23922206
- BR6OX2: involved in, IEP PMID:32333772
- KCS16: acts upstream of or within, IEP PMID:18465198
- CP12-2: acts upstream of or within, IEP PMID:15533878 | involved in, IEP PMID:18974062
- AT1G54520: involved in, IMP PMID:29016945
- ALDH5F1: acts upstream of or within, IMP PMID:12740438 | involved in, IMP PMID:15642352
- DWF1: acts upstream of or within, IMP PMID:7828854
- emb2746: involved in, IEP PMID:25871650
- PIN3: acts upstream of or within, IDA PMID:21394084
- PXMT1: involved in, IEP PMID:26768601
- ATGLR1.2: acts upstream of or within, NAS PMID:11379626
- NIP1: acts upstream of or within, IEP PMID:18567673
- ATL15: acts upstream of or within, IEP PMID:21421703
- KCS10: acts upstream of or within, IEP PMID:18465198
- PTAC14: involved in, IEP PMID:22010110
- FLS3: acts upstream of or within, IEP PMID:9112784
- SAL1: acts upstream of or within, IEP PMID:19077168; IMP PMID:19077168
- ACR11: acts upstream of or within, IEP PMID:21861936
- CYP72C1: acts upstream of or within, IGI with CYP72C1 PMID:15773851
- HEMA1: acts upstream of or within, IEP PMID:7908550
- AT3G46610: involved in, IDA PMID:29891689
- SMP2: involved in, IDA PMID:35222493; IMP PMID:35222493
- MYB58: involved in, IEP PMID:9839469; IEA
- GLR2.2: acts upstream of or within, NAS PMID:11379626
- C4H (cinnamate-4-hydroxylase): acts upstream of or within, IEP PMID:9085570; IEP PMID:9085571
- NUDX23: acts upstream of or within, IEP PMID:22505691
- GATA7: acts upstream of or within, IEP PMID:17208962
- SHM1: involved in, IEP PMID:10806255
- GSK1: acts upstream of or within, IMP PMID:36508461
- FRO6: acts upstream of or within, IEP PMID:16489134
- CPD (Cytochrome P450 superfamily protein): acts upstream of or within, IMP PMID:36508461
- CAT2: acts upstream of or within, IEP PMID:18230142
- AT5G65300: involved in, IMP PMID:33281837
- DET2: acts upstream of or within, TAS PMID:8602526
- CRY2: acts upstream of or within, IEP PMID:20935177; IMP PMID:36508461 | involved in, IMP PMID:21296763
- FBH3: involved in, IMP PMID:23779086
- PIF7: acts upstream of or within, IDA PMID:18252845 | involved in, IBA
- MYB60: acts upstream of or within, IEP PMID:16005291 | involved in, IEP PMID:9839469
- NIP2: acts upstream of or within, IEP PMID:18567673 | involved in, IBA
- PPCK1: involved in, IDA; IEA
- AT5G08560: acts upstream of or within, IMP PMID:26706055
- GNC: acts upstream of or within, IEP PMID:17208962
- BPG2: involved in, IEP PMID:19919572; IEP PMID:22526496
- DAG2: acts upstream of or within, IMP PMID:12084825
- ROP2: acts upstream of or within, IDA PMID:18178769
- CSD2 (copper/zinc superoxide dismutase 2): acts upstream of or within, IEP PMID:9765550
- GLR2.6: acts upstream of or within, NAS PMID:11379626
- J8 (Chaperone DnaJ-domain superfamily protein): acts upstream of or within, IEP PMID:21592617
- ATAF2: acts upstream of or within, IEP PMID:16115070
- CRY1: acts upstream of or within, IMP PMID:36508461 | involved in, IEP PMID:11743105; IMP PMID:15751956; IDA PMID:21467031
- GLR2.5: acts upstream of or within, NAS PMID:11379626
- FLS5: acts upstream of or within, IEP PMID:9112784
- GLR5: acts upstream of or within, NAS PMID:11379626
- KCS20: acts upstream of or within, IEP PMID:18465198
- GATA4: acts upstream of or within, IEP PMID:17208962
- CGA1: acts upstream of or within, IEP PMID:17208962 | involved in, IEP PMID:17587690
- HAF2: acts upstream of or within, IEP PMID:15525647
- BIN2: acts upstream of or within, IMP PMID:36508461
- BRL1: acts upstream of or within, IMP PMID:36508461 | involved in, IEA
- AT1G66180: acts upstream of or within, IEP PMID:21421703
- FHY1: involved in, IEP PMID:11726703; IEP PMID:16244150; IBA
- ECB2: acts upstream of or within, IEP PMID:20143129
- GLR1.4: acts upstream of or within, NAS PMID:11379626
- BRL3 (BRI1-like 3): acts upstream of or within, IMP PMID:36508461 | involved in, IEA
- STO (B-box zinc finger family protein): acts upstream of or within, IEP PMID:17605755
- PDE338: involved in, IEP PMID:27462450
- AT5G61670: involved in, IEP (occurs in nucleus; occurs in chloroplast) PMID:31604812
- KDR: acts upstream of or within, IMP PMID:16786307 | involved in, IBA
- AT3G01015: involved in, IEP PMID:29167353
- BRI1: acts upstream of or within, IMP PMID:36508461 | involved in, IEA
- MAX2: acts upstream of or within, IMP PMID:17951458
- KCS9: acts upstream of or within, IEP PMID:18465198
- GLB1: acts upstream of or within, IEP PMID:9811909
- BCAT4: involved in, IEP PMID:17056707
- GLR2.1: acts upstream of or within, NAS PMID:11379626
- AT1G05805: involved in, IMP PMID:23779086
- AT5G07310 (Integrase-type DNA-binding superfamily protein): acts upstream of or within, IEP PMID:32634250
- UNE10: acts upstream of or within, IMP PMID:31732705 | involved in, IBA
- CSA1: acts upstream of or within, IMP PMID:17114357
- PHT4;1: acts upstream of or within, IEP PMID:19513231
- PGK: involved in, IEP PMID:24884362
- NIA2: acts upstream of or within, IMP PMID:15908593 | involved in, IEA
- YY1: involved in, IEP PMID:26961720
- GAPA: acts upstream of or within, IEP PMID:15533878
- GSA1: acts upstream of or within, IEP PMID:7908550 | involved in, IBA
- MYB11: involved in, IEP PMID:19895401
- KOB1: involved in, IMP PMID:24995569
- ty2: involved in, IEP PMID:15531707
- DFL2: acts upstream of or within, IEP PMID:14581632
- PHYA: acts upstream of or within, IMP PMID:36508461
- PMSR3: involved in, IEP PMID:10806242
- PTAC6: involved in, IDA PMID:33001465; IMP PMID:35328480
- LHCB2.2: involved in, IDA PMID:23995216
- DRT111: involved in, IDA PMID:28760995
- GATA6: acts upstream of or within, IEP PMID:17208962
- ROC1: acts upstream of or within, IEP PMID:22463079
- ROT4: involved in, IEP PMID:15125775
- KCS5: acts upstream of or within, IEP PMID:18465198
- EMB269: acts upstream of or within, IEP PMID:19636801
- NIA1: acts upstream of or within, IMP PMID:15908593 | involved in, IEA
- ZKT (protein containing PDZ domain, a K-box domain, and a TPR region): acts upstream of or within, IMP PMID:25587003
- KNAT4: acts upstream of or within, IEP PMID:8980519
- RHL41: acts upstream of or within, IMP PMID:16183833
- AT3G18680: involved in, IEP PMID:19037728
- GATA9: acts upstream of or within, IEP PMID:17208962
- GLR2: acts upstream of or within, IMP PMID:9823891
- ACBP4: involved in, TAS PMID:19121948; IEA
- AT2G31090: involved in, IMP PMID:26967827; IBA
- CAT3: acts upstream of or within, IEP PMID:18230142
- PMSR4: involved in, IEP PMID:10806242
- OXS3: involved in, IEP PMID:18980652
- THAS1: involved in, IEP PMID:21252258
- LSH1: acts upstream of or within, IMP PMID:14871309 | involved in, IBA
- ACP4: acts upstream of or within, IEP PMID:11788768
- SAG21: involved in, IEP PMID:17092320
- AT2G47890: acts upstream of or within, IEP PMID:33367254 | involved in, IBA
- UBC19: acts upstream of or within negative effect, IMP PMID:34405771
- SHW1: involved in, IEP PMID:18375596; IMP PMID:18375596
- GLR3.4: acts upstream of or within, NAS PMID:11379626
- FED A: acts upstream of or within, IEP PMID:2102830
- CAT1: acts upstream of or within, IEP PMID:15608336
- GLR2.3: acts upstream of or within, NAS PMID:11379626
- LHCB2.3: involved in, IDA PMID:23995216
- PRXCB: acts upstream of or within, IEP PMID:16284776
- KCS3: acts upstream of or within, IEP PMID:18465198
- UPM1: involved in, IEP PMID:15326282; IEP PMID:27729721
- GLR3.3: acts upstream of or within, NAS PMID:11379626
- GATA23: acts upstream of or within, IEP PMID:17208962
- mtLPD1: acts upstream of or within, IEP PMID:11598235
- GLUR2: acts upstream of or within, NAS PMID:11379626
- OZS1: involved in, IMP PMID:29463779
- LHCB2.1: involved in, IDA PMID:23995216
- ELIP2: involved in, IEP PMID:31604812
- BR6OX1: involved in, IEP PMID:32333772
- COR15A: involved in, IEP PMID:12148528; IEP PMID:21471455
- RPP8: acts upstream of or within, IMP PMID:16412080
- BZR1: acts upstream of or within, IMP PMID:36508461 | involved in, IBA
- CIP7: acts upstream of or within, IEP PMID:9668129 | involved in, IMP PMID:9668129; IBA
- ECS1: involved in, IEP PMID:16412086
- PTAC5: involved in, IDA PMID:23922206
- PTAC7: involved in, IEP PMID:23082802
- COP9: acts upstream of or within, IMP PMID:1467650
- SKdZeta: acts upstream of or within, IMP PMID:36508461
- ACT7: acts upstream of or within, IEP PMID:8754679
- RAP2.4: acts upstream of or within, IEP PMID:20031913
- GLR2.8: acts upstream of or within, NAS PMID:11379626
- AT1G72390: involved in, IEP PMID:24614229
- PLA2-BETA: acts upstream of or within, IEP PMID:18725378
- GLR3.6: acts upstream of or within, NAS PMID:11379626
- GLR2.9: acts upstream of or within, NAS PMID:11379626
- GHR1: involved in, IMP PMID:29463779
- GLR2.7: acts upstream of or within, NAS PMID:11379626
- KCS19: acts upstream of or within, IEP PMID:18465198
- GAPB: acts upstream of or within, IEP PMID:15533878
- TUB1: acts upstream of or within, IEP PMID:8718628
- GLR1.3: acts upstream of or within, NAS PMID:11379626
- ACD6: involved in, IEP PMID:14507999
- TIL: acts upstream of or within, IMP PMID:18671872
- AT1G62480: acts upstream of negative effect, IEP PMID:17145720
- KNAT3: acts upstream of or within, IEP PMID:9161040
- MYB12: involved in, IEP PMID:19895401
- PRXCA: acts upstream of or within, IEP PMID:16284776
- PPCK2: involved in, IDA; IEA
- MYB111: involved in, IEP PMID:19895401
- PTAC12: involved in, IEP PMID:20603003; IEP PMID:22895253; IEA
- GLR1.1: acts upstream of or within, IMP PMID:9823891
- RIC7: acts upstream of or within, IDA PMID:18178769
- ACBP5: involved in, TAS PMID:19121948; IEA
- GLR3.5: acts upstream of or within, NAS PMID:11379626
- KCS11: acts upstream of or within, IEP PMID:18465198
- KCS6: acts upstream of or within, IEP PMID:18465198
- HAG1: acts upstream of or within, IMP PMID:17085686
- MEE31: involved in, IEP PMID:18755683; IEA
- GLU1: acts upstream of or within, IEP PMID:16034598 | involved in, IEP PMID:9596633
- RCA: acts upstream of or within, IEP PMID:8819320
- GATA2: acts upstream of or within, IEP PMID:17208962
- LOS2: acts upstream of or within, IMP PMID:12032082
- GLR2.4: acts upstream of or within, NAS PMID:11379626
- ELIP1: involved in, IEP PMID:31604812
- KCS1: acts upstream of or within, IEP PMID:18465198
- EGY1 (Peptidase M50 family protein): acts upstream of or within, IEP PMID:15659096

Genes annotated directly: involved in, IBA (25):
- AT4G33980 (uncharacterized protein)
- ATGA2OX1 (gibberellin 2-beta-dioxygenase)
- GA20OX1 (2-oxoglutarate (2OG) and Fe(II)-dependent oxygenase superfamily protein)
- BES1 (Brassinosteroid signaling positive regulator (BZR1) family protein)
- GA20OX4 (gibberellin 20-oxidase 4)
- FHL (far-red-elongated hypocotyl1-like protein)
- ATGA2OX3 (gibberellin 2-oxidase 3)
- BNQ3 (BANQUO 3)
- GA20OX5 (gibberellin 20-oxidase 5)
- GA2OX2 (gibberellin 2-oxidase)
- COR27 (cold regulated protein 27)
- GA3OX1 (gibberellin 3-oxidase 1)
- GA3OX4 (gibberellin 3-oxidase 4)
- SPT (basic helix-loop-helix (bHLH) DNA-binding superfamily protein)
- HFR1 (basic helix-loop-helix (bHLH) DNA-binding superfamily protein)
- GA2OX4 (gibberellin 2-oxidase 4)
- MEE8 (basic helix-loop-helix (bHLH) DNA-binding family protein)
- GA20OX2 (gibberellin 20 oxidase 2)
- GA2OX6 (gibberellin 2-oxidase 6)
- LSH2 (LIGHT-DEPENDENT SHORT HYPOCOTYLS-like protein (DUF640))
- GA3OX3 (gibberellin 3-oxidase 3)
- BS1 (activation-tagged BRI1(brassinosteroid-insensitive 1)-suppressor 1)
- GA3OX2 (gibberellin 3-oxidase 2)
- GSA2 (glutamate-1-semialdehyde 2,1-aminomutase 2)
- GA20OX3 (gibberellin 20-oxidase 3)

Genes annotated directly: involved in, IEA (7):
- BBX18 (B-box zinc finger family protein)
- BBX19 (B-box type zinc finger family protein)
- DIN9 (Mannose-6-phosphate isomerase, type I)
- FSD1 (Fe superoxide dismutase 1)
- FSD2 (Fe superoxide dismutase 2)
- MYB63 (myb domain protein 63)
- UVR3 (DNA photolyase family protein)

Shown not to apply (3):
- CP12-1 (CP12 domain-containing protein 1): involved in, IEP PMID:15533878; IEP PMID:18974062
- CIP1 (COP1-interactive protein 1): involved in, IEP PMID:7753789
- CP12-3 (CP12 domain-containing protein 3): involved in, IEP PMID:18974062

GO term: response to light stimulus
Any process that results in a change in state or activity of a cell or an organism (in terms of movement, secretion, enzyme production, gene expression, etc.) as a result of a light stimulus, electromagnetic radiation of wavelengths classified as infrared, visible or ultraviolet light.
Identifier: GO:0009416
Parent terms: is a response to radiation
Child terms with annotated genes: response to UV (124); detection of light stimulus (21); response to blue light (113); response to red or far red light (263); response to light intensity (189); photoperiodism (101); de-etiolation (18); photoprotection (13); cellular response to light stimulus (138); energy quenching (24)
